Organism: Macaca mulatta
Source: Gene Ontology annotations
Aspect: biological process
Evidence codes: IEA electronic annotation

Genes annotated directly (1):
- APOH (apolipoprotein H): involved in, IEA

Further genes annotated to more specific terms (7):
- F11 (coagulation factor XI)
- F12 (coagulation factor XII)
- HRG (histidine rich glycoprotein)
- KLKB1 (kallikrein B1)
- SERPINE1 (serpin family E member 1)
- SERPINF2 (serpin family F member 2)
- THBS1 (thrombospondin 1)

GO term: regulation of fibrinolysis
Any process that modulates the frequency, rate or extent of fibrinolysis, an ongoing process that solubilizes fibrin, resulting in the removal of small blood clots.
Identifier: GO:0051917
Parent terms: is a regulation of blood coagulation
Regulates: regulates fibrinolysis
Child terms with annotated genes: negative regulation of fibrinolysis (5); positive regulation of fibrinolysis (3)
